Organism: Homo sapiens
Source: Enrichr library DisGeNET
Set type: genes associated with a disease
Resource: https://www.disgenet.org

Genes (52):
- SLC2A4RG (SLC2A4 regulator)
- SLC25A3 (solute carrier family 25 member 3)
- NF1 (neurofibromin 1)
- RAF1 (Raf-1 proto-oncogene, serine/threonine kinase)
- MARK2 (microtubule affinity regulating kinase 2)
- RPS6KA3 (ribosomal protein S6 kinase A3)
- SHOC2 (SHOC2 leucine rich repeat scaffold protein)
- STAT3 (signal transducer and activator of transcription 3)
- RASA2 (RAS p21 protein activator 2)
- RASGRF1 (Ras protein specific guanine nucleotide releasing factor 1)
- SOS2 (SOS Ras/Rho guanine nucleotide exchange factor 2)
- HRAS (HRas proto-oncogene, GTPase)
- MPZL1 (myelin protein zero like 1)
- RIT1 (Ras like without CAAX 1)
- PRKN (parkin RBR E3 ubiquitin protein ligase)
- KRAS (KRas proto-oncogene, GTPase)
- ACP1 (acid phosphatase 1)
- STAT5B (signal transducer and activator of transcription 5B)
- EPHA2 (EPH receptor A2)
- KAT6B (lysine acetyltransferase 6B)
- PTPN11 (protein tyrosine phosphatase non-receptor type 11)
- CBL (Cbl proto-oncogene)
- ZHX2 (zinc fingers and homeoboxes 2)
- SGSM3 (small G protein signaling modulator 3)
- CBLL2 (Cbl proto-oncogene like 2)
- MAPK3 (mitogen-activated protein kinase 3)
- EPHB2 (EPH receptor B2)
- GPNMB (glycoprotein nmb)
- PTEN (phosphatase and tensin homolog)
- ELK1 (ETS transcription factor ELK1)
- STAT5A (signal transducer and activator of transcription 5A)
- BRAF (B-Raf proto-oncogene, serine/threonine kinase)
- FHL1 (four and a half LIM domains 1)
- ARHGEF2 (Rho/Rac guanine nucleotide exchange factor 2)
- NRAS (NRAS proto-oncogene, GTPase)
- AR (androgen receptor)
- MAP2K7 (mitogen-activated protein kinase kinase 7)
- SOS1 (SOS Ras/Rac guanine nucleotide exchange factor 1)
- RRAS (RAS related)
- MAPK1 (mitogen-activated protein kinase 1)
- CDC25C (cell division cycle 25C)
- GH1 (growth hormone 1)
- PTPRU (protein tyrosine phosphatase receptor type U)
- MAP2K1 (mitogen-activated protein kinase kinase 1)
- DTX1 (deltex E3 ubiquitin ligase 1)
- MIR223 (microRNA 223)
- CD53 (CD53 molecule)
- SIRPA (signal regulatory protein alpha)
- MUL1 (mitochondrial E3 ubiquitin protein ligase 1)
- LZTR1 (leucine zipper like post translational regulator 1)
- REG1A (regenerating family member 1 alpha)
- MAP2K2 (mitogen-activated protein kinase kinase 2)

Set: Turner Syndrome, Male
